# PPAPDC2

Organism: Homo sapiens
Source: miEAA, NPInter mature

microRNAs (24):
- hsa-miR-4500
- hsa-miR-1304-5p
- hsa-miR-650
- hsa-miR-485-3p
- hsa-miR-196a-3p
- hsa-miR-30c-1-3p
- hsa-miR-593-3p
- hsa-miR-4458
- hsa-miR-3193
- hsa-miR-147a
- hsa-miR-196b-3p
- hsa-miR-323a-3p
- hsa-miR-3150a-3p
- hsa-miR-30b-3p
- hsa-miR-30a-3p
- hsa-miR-9-3p
- hsa-miR-27b-3p
- hsa-miR-30d-3p
- hsa-miR-27a-3p
- hsa-miR-30e-3p
- hsa-miR-98-5p
- hsa-miR-186-3p
- hsa-miR-490-3p
- hsa-miR-767-3p
